# ZNF570 (zinc finger protein 570)

Organism: Homo sapiens
Source: ChEA3 tissue library, osteoblast
Content: genes co-expressed with the factor in samples of this tissue

Co-expressed genes (300):
SNX13, PTPN4, ZNF566, VPS13B, DMXL1, FRS2, ZYG11B, TRIM13, BMPR1A, ZNF708, ANKIB1, ZNF780B, TMEM106B, ACAP2, UBR2, NAA30, USP34, SETX, CPLANE1, RB1CC1, TOGARAM1, JMY, TRAPPC8, ATF2, SHPRH,
ZNF623, ZNF836, ZNF573, ZBTB41, ZNF91, ZNF638, FBXL4, MKLN1, ZNF652, ZBTB37, DOP1A, ZNF181, PLEKHM3, HECTD1, ZNF615, ZNF529, ZNF624, BRD10, RALGAPA1, ARHGAP12, ZNF780A, KIDINS220, BLTP1, RNF180, FER,
TBCEL, TBC1D12, VPS50, BRAF, SKIC3, MED13, RAB33B, LNPEP, SERAC1, BRWD1, INO80D, TRPM7, ATM, ZNF549, POFUT3, ZNF148, ELK4, DNAJC13, HMBOX1, CHIC1, SLC30A4, DCUN1D1, AC013264.1, RESF1, KMT2C,
HIPK3, SLC30A7, TDRD3, ZNF737, WDFY3, PURA, ZNF81, KIF27, MPDZ, WDR7, PHC3, EFCAB6, SEPSECS, HYCC2, BNIP2, ATMIN, ZFYVE9, ZNF28, VPS41, RP11-113D6.10, VPS13D, ATG2B, PIKFYVE, EPS15, MIER1,
SPG11, ZNF221, KRIT1, PYGO1, ZNF234, VCPIP1, RAP2A, AHR, FMO5, ZNF329, UBN2, PIK3C2A, EEA1, SEL1L, CLIP4, DDHD1, ZBTB10, ZC3H11A, ZNF417, PFKFB2, ZFP30, GOLM2, KCTD18, GPATCH2L, SGMS1,
ARIH1, USP9X, RBMS3, FBXO25, NCOA2, ZNF800, DENND1B, DENND4C, TULP4, OSBPL8, ZNF197, ZNF808, LCA5, MIB1, SYDE2, TAOK1, CAPN7, ZNF776, ZNF136, OXR1, TMCC1, LRRC37A16P, RANBP2, PALS2, HERC1,
NUFIP2, XRN1, APPBP2, ZNF225, GNAQ, ITSN2, BAZ2B, ZRANB1, SMG1, DNAJB14, DYM, DST, PDZD8, VPS13C, ATAD2B, MYO9A, VPS8, ZZZ3, RAB11FIP1P1, TRAPPC11, TOR1AIP1, PHF20L1, STX7, MBD5, HCFC2,
ZFYVE16, RO60, ARHGEF12, FGF14, ZBED6, WASHC4, PTPRK, FAT1, GAB1, GXYLT2, TECRL, ZNF491, DENND4A, ZNF436, MAN1A2, ASH1L, ZFP14, SBF2, CMTR2, TTC34, PPM1A, FAM135A, PPM1H, GSK3B, RAB11FIP2,
TNKS2, PTAR1, ARHGAP5, DENND2C, TCP11L2, TNKS, ZNF252P, AGGF1, PLA2G12A, NHLRC2, PRSS23, STXBP5, EPC1, USF3, ATOSA, MON2, JMJD1C, HSPE1P26, RAB3GAP2, FAM151B, ANKRD36, CHD9, HAPSTR1, SNRK, ANKRD44,
PIK3CA, RP11-484L7.2, FAT4, ZNF555, TANK, ZNF322, LYST, BIRC6, ZSCAN31, ARB2A, ZBTB11, CDC42BPA, ZNF280D, RIMKLBP2, DDR2, LRIG2, SLC39A9, ANKRD12, SCYL3, EFR3A, ZSCAN20, ZNF616, ZXDB, KRABD5, SPPL2A,
FAM171B, MICU3, TTC3, ZNF264, ZNF510, DSE, ZKSCAN1, SCAF11, FBXL17, ATL3, ZNF568, AKAP9, GPC6, COP1, ANKRD26, CSNK1G3, TRAM1, KANSL1L, TTBK2, HMCN1, CYP1B1, PLG, MSANTD4, LNX2, ADGB,
ZBTB20, MAP3K2, ZNF613, NF1, CIPC, DSEL, SETD7, ZNF75D, MACF1, CARF, TBC1D32, GPATCH2, ZMYM5, PTEN, CACUL1, FAM76A, BTBD8, SOX4, DDI2, ARFGEF1, TEX35, ZNF621, EBF1, USP24, ZSCAN23
